Organism: Mus musculus
Source: Mouse Genome Informatics, Mammalian Phenotype annotations of single-gene genotypes

Genes whose perturbation gives this phenotype (9):
- Cisd2 (CDGSH iron sulfur domain 2): Cisd2<Gt(XS0445)Wtsi>/Cisd2<Gt(XS0445)Wtsi> PMID:22343142
- Dmd (dystrophin, muscular dystrophy): Dmd<mdx>/Dmd<mdx> PMID:3239377; Dmd<mdx>/Dmd<mdx> PMID:6583703; Dmd<mdx>/Y PMID:6583703
- Klhl31 (kelch-like 31): Klhl31<em1Eno>/Klhl31<em1Eno> PMID:28872460
- Cacna1s (calcium channel, voltage-dependent, L type, alpha 1S subunit): Cacna1s<mdg>/Cacna1s<mdg> PMID:5041196; Cacna1s<tm1.1Cann>/Cacna1s<+> PMID:23187123; Cacna1s<tm1.1Cann>/Cacna1s<tm1.1Cann> PMID:23187123
- Mto1 (mitochondrial tRNA translation optimization 1): Mto1<Gt(G019A03)Wrst>/Mto1<Gt(G019A03)Wrst> PMID:25506927
- Col6a3 (collagen, type VI, alpha 3): Col6a3<tm2.1Chu>/Col6a3<tm2.1Chu> PMID:24563484; Col6a3<tm2.1Chu>/Col6a3<+> PMID:24563484
- Xlch: Xlch/? PMID:18424640
- Dmpk (dystrophia myotonica-protein kinase): Dmpk<tm1Rdd>/Dmpk<tm1Rdd> PMID:8673132
- Mtmr14 (myotubularin related protein 14): Mtmr14<tm1Ckq>/Mtmr14<tm1Ckq> PMID:19465920

Phenotype: dilated sarcoplasmic reticulum
the luminal space of the sarcoplasmic reticulum is increased in volume or area, usually with an increase of contained fluid
Identifier: MP:0004089
Synonyms: sarcoplasmic reticulum dilation
Parent terms: is a abnormal sarcoplasmic reticulum morphology; is a dilated endoplasmic reticulum
